Organism: Homo sapiens
Source: Gene Ontology annotations
Aspect: biological process
Evidence codes: IEA electronic annotation

Genes annotated directly (2):
- BMP7 (bone morphogenetic protein 7): involved in, IEA
- SMAD4 (SMAD family member 4): involved in, IEA

GO term: nephrogenic mesenchyme morphogenesis
The process in which the anatomical structures of a nephrogenic mesenchymal tissue are generated and organized. Nephrogenic mesenchyme is the tissue made up of loosely connected mesenchymal cells in the nephron.
Identifier: GO:0072134
Parent terms: is a kidney mesenchyme morphogenesis; part of nephrogenic mesenchyme development
